# glycerol metabolic process

Organism: Nakaseomyces glabratus CBS 138
Source: Gene Ontology annotations
Aspect: biological process
Evidence codes: IEA electronic annotation

The chemical reactions and pathways involving glycerol, 1,2,3-propanetriol, a sweet, hygroscopic, viscous liquid, widely distributed in nature as a constituent of many lipids.

Genes annotated directly (1):
- CAGL0L11374g: acts upstream of or within, IEA

Further genes annotated to more specific terms (1):
GPD2

Identifier: GO:0006071
Synonyms: glycerol metabolism
Parent terms: is a carbohydrate metabolic process; is a polyol metabolic process
Child terms with annotated genes: glycerol biosynthetic process (1); glycerol catabolic process (1)
